severe congenital hypochromic anemia with ringed sideroblasts
Homo sapiens, GenCC gene-disease validity submissions

Identifier: MONDO:0014094

Genes (1):
- STEAP3 (STEAP3 metalloreductase): limited (autosomal dominant, Ambry Genetics); moderate (autosomal dominant, Genomics England PanelApp); limited (autosomal dominant, Labcorp Genetics (formerly Invitae)) PMID:22031863 PMID:29779353; supportive (unknown, Orphanet) PMID:22031863; 2 more

Shown not to apply (1):
- STEAP3 : disputed evidence (autosomal dominant, ClinGen) PMID:16227996 PMID:16609065
